GO term: dopachrome isomerase activity
Species: Xenopus tropicalis
Database: Gene Ontology annotations
Description: Catalysis of the reaction: L-dopachrome = 5,6-dihydroxyindole-2-carboxylate.
Identifier: GO:0004167
Synonyms: dopachrome delta-isomerase activity
Parent terms: is a intramolecular oxidoreductase activity, transposing C=C bonds
Aspect: molecular function
Evidence codes: IBA biological aspect of ancestor; IEA electronic annotation

Genes annotated directly (2):
- dct (dopachrome tautomerase): enables, IEA; IBA
- mif (macrophage migration inhibitory factor): enables, IEA
